PMC5067504-srep35228-s2.xls-genes Up-Regulated In T2D-geneID
Homo sapiens, Enrichr library Rummagene signatures

Study: PMC5067504
Set type: gene sets mined from supplementary tables of open-access papers
Resource: https://rummagene.com/

Labelled up (146):
ANXA1 ARG1 ARRDC4 BEND2 BMX BPGM C1QL3 CALCRL CAMP CCL8 CEACAM1 CEACAM5 CEACAM6 CEACAM7 CERKL CFH CMBL COL17A1 CPA3 CTNNAL1 CTSE CTSG CYBRD1 DDX43 DHRS9
DMXL2 DSC2 DYNLT5 ECT2 EGF EPB42 ERG F13A1 FAM171B FAS FBXL5 FGF13 FPGT FSTL1 GALNT5 GLYATL3 GNG11 GPAT3 GPR183 GUCY1A1 GUCY1B1 GYPA GYPB GYPE HACD4
HBG1 HBG2 HIGD1A HSPB3 HTRA3 INHBA IQGAP3 ITGA1 LCN8 LEPR LILRA1 LILRA2 LILRA3 LILRA4 LILRA6 LILRB1 LILRB2 LILRB5 LPCAT2 LRRK2 LTBP1 LTF MAOB MBOAT2 MLF1
MMP1 MMRN1 MOB4 MSR1 MYO16 NCKAP1 NECTIN3 ORM1 ORM2 OTOGL PCOLCE2 PDK4 PLA2G4A PLD1 PLOD2 PLPPR4 PON2 PPBP PPP1R9A PPP2R3C PRKAR2B PROS1 PRUNE2 PSG1 PSG3
PSG4 PSG6 PSG7 PSG8 PSG9 PTPN13 RAB3C RAP1B RAP1BL RASD2 RGS1 RNASE2 RNASE3 SELP SEMA3C SERPINB10 SERPINI2 SLC22A16 SLC26A8 SLC5A4 SLCO2A1 SLITRK4 SLPI SPTA1 ST3GAL6
STARD4 STEAP4 STRADB SUCNR1 SYTL5 TBC1D8B TLCD4 TLR1 TLR2 TLR5 TLR6 TLR7 TLR8 TMEM45A TRIM36 TSPAN2 UGGT2 VEPH1 XK ZFP57 ZNF365
